Phenotype: Mitral valve prolapse
Organism: Homo sapiens
Source: Human Phenotype Ontology gene annotations
One or both of the leaflets (cusps) of the mitral valve bulges back into the left atrium upon contraction of the left ventricle.
Identifier: HP:0001634
Parent terms: is a Abnormal mitral valve morphology
Child terms with annotated genes: Myxomatous mitral valve degeneration (3)

Genes with this phenotype in their diseases (126):
- ABCC6 (ATP binding cassette subfamily C member 6): pseudoxanthoma elasticum (OMIM:177850); autosomal recessive inherited pseudoxanthoma elasticum (OMIM:264800, 4/99); Pseudoxanthoma elasticum (ORPHA:758, occasional)
- ADAMTS15 (ADAM metallopeptidase with thrombospondin type 1 motif 15): arthrogryposis, distal, type 12 (OMIM:620545, 1/5)
- ADNP (activity dependent neuroprotector homeobox): ADNP-related multiple congenital anomalies - intellectual disability - autism spectrum disorder (OMIM:615873, 2/10)
- AEBP1 (AE binding protein 1): Ehlers-Danlos syndrome, classic-like, 2 (OMIM:618000, 4/6); Classical-like Ehlers-Danlos syndrome type 2 (ORPHA:536532, frequent)
- AGR2 (anterior gradient 2, protein disulphide isomerase family member): respiratory infections, recurrent, and failure to thrive with or without diarrhea (OMIM:620233, 1/13)
- ALG5 (ALG5 dolichyl-phosphate beta-glucosyltransferase): Autosomal dominant polycystic kidney disease (ORPHA:730, occasional)
- ALG9 (ALG9 alpha-1,2-mannosyltransferase): Autosomal dominant polycystic kidney disease (ORPHA:730, occasional)
- AMOTL1 (angiomotin like 1): craniofaciocardiohepatic syndrome (OMIM:621192, 1/1)
- ANK1 (ankyrin 1): 8p11.2 deletion syndrome (ORPHA:251066, occasional)
- ATP6V1E1 (ATPase H+ transporting V1 subunit E1): autosomal recessive cutis laxa type 2C (OMIM:617402)
- ATXN7L3 (ataxin 7 like 3): Harel-Tora neurodevelopmental syndrome (OMIM:621377, 1/8)
- B3GALT6 (beta-1,3-galactosyltransferase 6): B3GALT6-related spondylodysplastic Ehlers-Danlos syndrome (ORPHA:536467, occasional)
- B3GAT3 (beta-1,3-glucuronyltransferase 3): Larsen-like syndrome, B3GAT3 type (OMIM:245600)
- BAZ1B (bromodomain adjacent to zinc finger domain 1B): Williams syndrome (ORPHA:904, frequent)
- BCOR (BCL6 corepressor): Oculofaciocardiodental syndrome (ORPHA:2712, occasional); microphthalmia, syndromic 2 (OMIM:300166)
- BGN (biglycan): Meester-Loeys syndrome (OMIM:300989, 1/15)
- BICC1 (BicC family RNA binding protein 1): Autosomal dominant polycystic kidney disease (ORPHA:730, occasional)
- BRAF (B-Raf proto-oncogene, serine/threonine kinase): Noonan syndrome with multiple lentigines (ORPHA:500, frequent)
- BRF1 (BRF1 general transcription factor IIIB subunit): cerebellar-facial-dental syndrome (OMIM:616202, 1/6); Cerebellar-facial-dental syndrome (ORPHA:444072, occasional)
- BUD23 (BUD23 rRNA methyltransferase and ribosome maturation factor): Williams syndrome (ORPHA:904, frequent)
- CBS (cystathionine beta-synthase): classic homocystinuria (OMIM:236200)
- CHST14 (carbohydrate sulfotransferase 14): Ehlers-Danlos syndrome, musculocontractural type 1 (OMIM:601776, 1/5)
- CHST3 (carbohydrate sulfotransferase 3): Larsen-like syndrome, B3GAT3 type (OMIM:245600)
- CLIC2 (CLIC family member 2): X-linked intellectual disability-cardiomegaly-congestive heart failure syndrome (ORPHA:324410, occasional)
- CLIP2 (CAP-Gly domain containing linker protein 2): Williams syndrome (ORPHA:904, frequent)
- COL1A1 (collagen type I alpha 1 chain): Classical Ehlers-Danlos syndrome (ORPHA:287, very rare); osteogenesis imperfecta type 1 (OMIM:166200)
- COL1A2 (collagen type I alpha 2 chain): Cardiac-valvular Ehlers-Danlos syndrome (ORPHA:230851, occasional); Ehlers-Danlos syndrome, cardiac valvular type (OMIM:225320)
- COL2A1 (collagen type II alpha 1 chain): Stickler syndrome type 1 (ORPHA:90653, frequent); Stickler syndrome type 1 (OMIM:108300, 1/25)
- COL3A1 (collagen type III alpha 1 chain): autosomal dominant Ehlers-Danlos syndrome, vascular type (OMIM:130050); Vascular Ehlers-Danlos syndrome (ORPHA:286, frequent)
- COL5A1 (collagen type V alpha 1 chain): Classical Ehlers-Danlos syndrome (ORPHA:287, very rare); Ehlers-Danlos syndrome, classic type, 1 (OMIM:130000)
- COL5A2 (collagen type V alpha 2 chain): Classical Ehlers-Danlos syndrome (ORPHA:287, very rare)
- COX7B (cytochrome c oxidase subunit 7B): Microphthalmia with linear skin defects syndrome (ORPHA:2556, occasional)
- CREBBP (CREB binding lysine acetyltransferase): Rubinstein-Taybi syndrome due to CREBBP mutations (OMIM:180849, 1/1)
- DCHS1 (dachsous cadherin-related 1): mitral valve prolapse, myxomatous 2 (OMIM:607829)
- DNAJB11 (DnaJ heat shock protein family (Hsp40) member B11): Autosomal dominant polycystic kidney disease (ORPHA:730, occasional)
- DNAJC30 (DnaJ heat shock protein family (Hsp40) member C30): Williams syndrome (ORPHA:904, frequent)
- DSE (dermatan sulfate epimerase): Ehlers-Danlos syndrome, musculocontractural type 2 (OMIM:615539)
- DZIP1 (DAZ interacting zinc finger protein 1): Myxomatous Mitral Valve Prolapse 3 (OMIM:610840)
- EIF4H (eukaryotic translation initiation factor 4H): Williams syndrome (ORPHA:904, frequent)
- ELN (elastin): Williams syndrome (ORPHA:904, frequent); Williams-Beuren syndrome (OMIM:194050, frequent)
- ENPP1 (ectonucleotide pyrophosphatase/phosphodiesterase 1): Pseudoxanthoma elasticum (ORPHA:758, occasional)
- EP300 (EP300 lysine acetyltransferase): Rubinstein-Taybi syndrome due to CREBBP mutations (OMIM:180849, 1/1)
- EXTL3 (exostosin like glycosyltransferase 3): Skeletal dysplasia-T-cell immunodeficiency-developmental delay syndrome (ORPHA:508533, occasional)
- FBN1 (fibrillin 1): Neonatal Marfan syndrome (ORPHA:284979, very frequent); ectopia lentis 1, isolated, autosomal dominant (OMIM:129600, 1/31); Marfan syndrome (OMIM:154700, 67/111); 4 more
- FBN2 (fibrillin 2): congenital contractural arachnodactyly (OMIM:121050, 11/22); Congenital contractural arachnodactyly (ORPHA:115, occasional)
- FIBP (FGF1 intracellular binding protein): Tall stature-intellectual disability-renal anomalies syndrome (ORPHA:500095, frequent); tall stature-intellectual disability-renal anomalies syndrome (OMIM:617107, 1/1)
- FKBP6 (FKBP prolyl isomerase family member 6 (inactive)): Williams syndrome (ORPHA:904, frequent)
- FLNA (filamin A): cardiac valvular dysplasia, X-linked (OMIM:314400, 4/30); frontometaphyseal dysplasia 1 (OMIM:305620); FLNA-related X-linked myxomatous valvular dysplasia (ORPHA:555877, frequent); 1 more
- FMN2 (formin 2): intellectual developmental disorder, autosomal recessive 47 (OMIM:616193, 1/5)
- FMR1 (fragile X messenger ribonucleoprotein 1): fragile X syndrome (OMIM:300624); Fragile X syndrome (ORPHA:908, occasional)
- GALE (UDP-galactose-4-epimerase): thrombocytopenia 13, syndromic (OMIM:620776, 4/9)
- GANAB (glucosidase II alpha subunit): Autosomal dominant polycystic kidney disease (ORPHA:730, occasional)
- GTF2I (general transcription factor IIi): Williams syndrome (ORPHA:904, frequent)
- GTF2IRD1 (GTF2I repeat domain containing 1): Williams syndrome (ORPHA:904, frequent)
- GTF2IRD2 (GTF2I repeat domain containing 2): Williams syndrome (ORPHA:904, frequent)
- HCCS (holocytochrome c synthase): Microphthalmia with linear skin defects syndrome (ORPHA:2556, occasional)
- HCN4 (hyperpolarization activated cyclic nucleotide gated potassium channel 4): sick sinus syndrome 2, autosomal dominant (OMIM:163800, 6/14)
- HEXB (hexosaminidase subunit beta): Sandhoff disease, infantile form (ORPHA:309155, very rare)
- HNRNPH2 (heterogeneous nuclear ribonucleoprotein H2): intellectual developmental disorder, X-linked, syndromic, Bain type (OMIM:300986, 2/6)
- HRAS (HRas proto-oncogene, GTPase): Costello syndrome (ORPHA:3071, frequent); Costello syndrome (OMIM:218040)
- IFT140 (intraflagellar transport 140): Autosomal dominant polycystic kidney disease (ORPHA:730, occasional)
- IPO8 (importin 8): VISS syndrome (OMIM:619472, 3/21)
- KRAS (KRas proto-oncogene, GTPase): cardiofaciocutaneous syndrome 2 (OMIM:615278); Noonan syndrome 3 (OMIM:609942, 2/5)
- LIMK1 (LIM domain kinase 1): Williams syndrome (ORPHA:904, frequent)
- LMNA (lamin A/C): Atypical Werner syndrome (ORPHA:79474, occasional)
- LTBP3 (latent transforming growth factor beta binding protein 3): brachyolmia-amelogenesis imperfecta syndrome (OMIM:601216)
- LZTR1 (leucine zipper like post translational regulator 1): Noonan syndrome 10 (OMIM:616564, 2/12); Noonan syndrome 2 (OMIM:605275, 1/1)
- MAP3K7 (mitogen-activated protein kinase kinase kinase 7): Cardiospondylocarpofacial syndrome (ORPHA:3238, very frequent)
- MAPK1 (mitogen-activated protein kinase 1): Noonan syndrome 13 (OMIM:619087, 2/7)
- MED12 (mediator complex subunit 12): FG syndrome type 1 (ORPHA:93932, occasional)
- METTL27 (methyltransferase like 27): Williams syndrome (ORPHA:904, frequent)
- MFAP5 (microfibril associated protein 5): aortic aneurysm, familial thoracic 9 (OMIM:616166, 1/8)
- MLXIPL (MLX interacting protein like): Williams-Beuren syndrome (OMIM:194050, frequent)
- MMP14 (matrix metallopeptidase 14): Multicentric osteolysis-nodulosis-arthropathy spectrum (ORPHA:371428, occasional)
- MMP2 (matrix metallopeptidase 2): Multicentric osteolysis-nodulosis-arthropathy spectrum (ORPHA:371428, occasional); multicentric osteolysis, nodulosis, and arthropathy (OMIM:259600, 1/5)
- MYH7 (myosin heavy chain 7): Classic multiminicore myopathy (ORPHA:324604, occasional)
- MYPN (myopalladin): Cap myopathy (ORPHA:171881, occasional)
- NCF1 (neutrophil cytosolic factor 1): Williams syndrome (ORPHA:904, frequent)
- NDUFB11 (NADH:ubiquinone oxidoreductase subunit B11): Microphthalmia with linear skin defects syndrome (ORPHA:2556, occasional)
- NEK8 (NIMA related kinase 8): Autosomal dominant polycystic kidney disease (ORPHA:730, occasional)
- NF1 (neurofibromin 1): Neurofibromatosis type 1 due to NF1 mutation or intragenic deletion (ORPHA:363700, very rare)
- NPR3 (natriuretic peptide receptor 3): Boudin-Mortier syndrome (OMIM:619543, 1/4)
- NR6A1 (nuclear receptor subfamily 6 group A member 1): oculovertebral syndrome (OMIM:621277, 1/1)
- PCGF2 (polycomb group ring finger 2): turnpenny-fry syndrome (OMIM:618371)
- PKD1 (polycystin 1, transient receptor potential channel interacting): Autosomal dominant polycystic kidney disease (ORPHA:730, occasional); polycystic kidney disease 1 (OMIM:173900, 42/163)
- PKD2 (polycystin 2, transient receptor potential cation channel): Autosomal dominant polycystic kidney disease (ORPHA:730, occasional)
- PLD1 (phospholipase D1): cardiac valvular defect, developmental (OMIM:212093)
- PLOD1 (procollagen-lysine,2-oxoglutarate 5-dioxygenase 1): Kyphoscoliotic Ehlers-Danlos syndrome due to lysyl hydroxylase 1 deficiency (ORPHA:1900, occasional)
- POLG (DNA polymerase gamma, catalytic subunit): progressive external ophthalmoplegia with mitochondrial DNA deletions, autosomal recessive 1 (OMIM:258450); sensory ataxic neuropathy, dysarthria, and ophthalmoparesis (OMIM:607459, 3/7)
- PRDM5 (PR/SET domain 5): Brittle cornea syndrome (ORPHA:90354, occasional)
- PRG4 (proteoglycan 4): Camptodactyly-arthropathy-coxa-vara-pericarditis syndrome (ORPHA:2848, occasional)
- PTPN11 (protein tyrosine phosphatase non-receptor type 11): Noonan syndrome with multiple lentigines (ORPHA:500, frequent); LEOPARD syndrome 1 (OMIM:151100, 1/9)
- RAF1 (Raf-1 proto-oncogene, serine/threonine kinase): Noonan syndrome with multiple lentigines (ORPHA:500, frequent)
- RFC2 (replication factor C subunit 2): Williams syndrome (ORPHA:904, frequent)
- ROBO1 (roundabout guidance receptor 1): neurooculorenal syndrome (OMIM:620305, 1/7)
- RPL5 (ribosomal protein L5): Diamond-Blackfan anemia 6 (OMIM:612561)
- RPS6KC1 (ribosomal protein S6 kinase C1): neurodevelopmental disorder with spasticity, thin corpus callosum, and decreased brain white matter (OMIM:621460, 1/1)
- RYR1 (ryanodine receptor 1): Central core disease (ORPHA:597, frequent)
- SACS (sacsin molecular chaperone): Autosomal recessive spastic ataxia of Charlevoix-Saguenay (ORPHA:98, frequent)
- SELENON (selenoprotein N): Classic multiminicore myopathy (ORPHA:324604, occasional)
- SF3B4 (splicing factor 3b subunit 4): Nager acrofacial dysostosis (OMIM:154400, 1/1)
- SH3PXD2B (SH3 and PX domains 2B): Frank-Ter Haar syndrome (ORPHA:137834, very frequent); Frank-Ter Haar syndrome (OMIM:249420, 1/12)
- SKI (SKI proto-oncogene): Shprintzen-Goldberg syndrome (OMIM:182212, 13/37); Shprintzen-Goldberg syndrome (ORPHA:2462, frequent)
- SLC29A3 (solute carrier family 29 member 3): H syndrome (OMIM:602782, 2/10)
- SLC6A6 (solute carrier family 6 member 6): hypotaurinemic retinal degeneration and cardiomyopathy (OMIM:145350)
- SMAD3 (SMAD family member 3): aneurysm-osteoarthritis syndrome (OMIM:613795, 7/45)
- SPRED1 (sprouty related EVH1 domain containing 1): Legius syndrome (ORPHA:137605, very rare)
- SPRED2 (sprouty related EVH1 domain containing 2): Noonan syndrome 14 (OMIM:619745, 1/4)
- STX1A (syntaxin 1A): Williams syndrome (ORPHA:904, frequent)
- TBL2 (transducin beta like 2): Williams syndrome (ORPHA:904, frequent)
- TBX5 (T-box transcription factor 5): Holt-Oram syndrome (OMIM:142900, 2/2)
- TGFB2 (transforming growth factor beta 2): Camurati-Engelmann disease 2 (OMIM:606631); Loeys-Dietz syndrome 4 (OMIM:614816, 7/26)
- TGFBR1 (transforming growth factor beta receptor 1): Loeys-Dietz syndrome 1 (OMIM:609192, 2/8)
- TGFBR2 (transforming growth factor beta receptor 2): Loeys-Dietz syndrome 2 (OMIM:610168, 3/13)
- TMEM270 (transmembrane protein 270): Williams syndrome (ORPHA:904, frequent)
- TNXB (tenascin XB): Classical-like Ehlers-Danlos syndrome type 1 (ORPHA:230839, occasional); Ehlers-Danlos syndrome due to tenascin-X deficiency (OMIM:606408)
- TPM2 (tropomyosin 2): Cap myopathy (ORPHA:171881, occasional)
- TPM3 (tropomyosin 3): Cap myopathy (ORPHA:171881, occasional)
- TTN (titin): Classic multiminicore myopathy (ORPHA:324604, occasional)
- TWNK (twinkle mtDNA helicase): sensory ataxic neuropathy, dysarthria, and ophthalmoparesis (OMIM:607459, 3/7)
- VPS13B (vacuolar protein sorting 13 homolog B): Cohen syndrome (OMIM:216550); Cohen syndrome (ORPHA:193, occasional)
- VPS37D (VPS37D subunit of ESCRT-I): Williams syndrome (ORPHA:904, frequent)
- VWF (von Willebrand factor): von Willebrand disease 1 (OMIM:193400)
- XYLT1 (xylosyltransferase 1): autosomal recessive inherited pseudoxanthoma elasticum (OMIM:264800, 4/99)
- XYLT2 (xylosyltransferase 2): spondylo-ocular syndrome (OMIM:605822, 2/2); autosomal recessive inherited pseudoxanthoma elasticum (OMIM:264800, 4/99)
- ZNF469 (zinc finger protein 469): brittle cornea syndrome 1 (OMIM:229200); Brittle cornea syndrome (ORPHA:90354, occasional)

Genes in whose patients this phenotype was looked for and not seen (2):
- EMILIN1 (elastin microfibril interfacer 1): arterial tortuosity-bone fragility syndrome (OMIM:620908, 0/6)
- IFT140 : polycystic kidney disease 9 (OMIM:621164, 0/4)

Further genes annotated to more specific terms (1):
- TAB2 (TGF-beta activated kinase 1 (MAP3K7) binding protein 2)
